Cell type: Adhesion cell, Skin
Species: Homo sapiens
Database: CellMarker 2.0
Papers: Innate lymphocyte-induced CXCR3B-mediated melanocyte apoptosis is a potential initiator of T-cell autoreactivity in vitiligo. Nature communications 2019 (PMID 31097717)
Tissue: Skin
Condition: normal

Marker genes (1):
- ICAM-1: experiment (PMID 31097717)
